Organism: Mus musculus
Source: Gene Ontology annotations
Aspect: cellular component
Evidence codes: ISO sequence orthology

Genes annotated directly (2):
- Ccdc88a (coiled coil domain containing 88A): located in, ISO
- Gnas (GNAS complex locus): located in, ISO

GO term: COPI-coated Golgi to ER transport vesicle
A vesicle that mediates transport from the Golgi to the endoplasmic reticulum.
Identifier: GO:0030142
Synonyms: Golgi to endoplasmic reticulum transport vesicle; Golgi to ER constitutive secretory pathway transport vesicle; Golgi-endoplasmic reticulum transport vesicle; Golgi-ER transport vesicle; retrograde transport vesicle
Parent terms: is a transport vesicle; is a COPI-coated vesicle
